Organism: Homo sapiens
Source: ChEA3 tissue library, cervix
Content: genes co-expressed with the factor in samples of this tissue

Co-expressed genes (300):
RP11-601H16.1, MTND1P36, RP11-438O11.1, ADAMTS16, OR1L1, KCNK10, HSPE1P28, CTC-470E21.1, OR7A17, RP11-443F16.1, ANHX, MTCO2P15, VN1R70P, NPVF, RP11-307N16.7, SLC16A9, ACTRT1, AC003989.3, PSG1, PSG7, RP4-604G5.3, DUX4L31, RP11-670N15.2, MRGPRX1, SUMO2P2,
MSANTD2P1, AF238380.8, CCNHP1, CTC-320C6.1, TAS2R41, RBMX2P1, BMP6P1, MLECP1, MTATP6P23, MTND1P35, REXO1L3P, RP1-73A14.2, RP11-163O19.11, RP11-403N16.5, RP5-945F2.1, AC106901.1, RP11-265D19.7, TAAR2, SAGE3P, FAM166AP1, CNN2P3, AC130464.1, ARAFP2, POU5F1P2, RP11-144O23.22,
OR6C2, RP11-528A10.1, FMO8P, RP11-678L1.1, XXYAC-YR12DB5.1, PSG3, FRMD8P1, MTCO1P15, RP11-362I1.2, CTB-51E13.1, CTD-2011G17.1, CYP11B2, AC138647.1, MTND3P13, RP11-15D14.1, ACTRT2, XXYAC-YM21GA2.1, RP11-30M20.1, OR56B3P, OR5P4P, MTATP6P15, RP11-509P12.1, AC009310.1, FLYWCH1P1, GCNT1P3,
CARMIL1, CTC-523E23.10, RP11-18M17.1, GAPDHP57, SLC25A1P3, CTB-14A14.1, HSPD1P14, L34079.2, RP4-614C10.5, OR5P3, MROH4P, KB-1562D12.2, NAP1L1P2, CTD-2132H18.5, CTB-179I1.2, RP11-811I15.1, PIGCP1, RPS3AP3, MAGEB18, SYCE1, OR5P2, RP11-673D15.7, RFX6, RP11-293K19.1, FATE1,
PSG9, RSL24D1P2, RP11-308N19.5, RP11-780M14.1, RP6-191P20.3, RP11-160H12.3, GNAO1, GPRC6A, H2BP6, MZT1P1, NDUFB9P1, HNF4GP1, OR6L1P, PSG11, RP11-64C12.7, TDRD9, MTND2P26, ALK, LAPTM4BP2, MTND2P17, RP11-550I15.1, RP11-589C21.2, RP11-44N12.4, WIZP1, RP1-305G21.1,
PSG4, RP11-321E2.5, OR5P1P, KB-1205A7.1, RP3-466I7.1, GBX1, PSG5, RP11-690D19.4, RSU1P1, KCNS2, AC139103.1, RP11-255A11.4, MTND6P32, LHX5, MTCO3P15, MTCYBP14, KRT81, ARHGAP35, TAS2R40, OR6V1, DEFB122, RPL35AP21, AP000350.6, TMEM123, OR7G2,
LAMTOR5P1, MTND6P7, TMIGD1, PSG6, VGLL1, RP11-528A10.2, TAS2R39, RP11-1060J15.3, RP11-5A11.2, VTA1P2, RPL39P26, OR5AM1P, APLN, NIPSNAP2, MRPL57P7, RP11-87N3.6, HEPHL1, PPIAP30, AC090094.1, SLC2A2, RP11-277I20.3, RP11-768G7.1, RP11-347C18.4, SSX3, SNRPEP9,
VOPP1, RP11-718B12.5, POM121L7P, AF196972.3, BCL2L12P1, VIT, TCP11L1, RP11-1324A7.2, HDAC1P2, FAM166AP3, RP3-399J4.4, BMP2KL, MTND1P32, RP11-12D5.5, UGT1A2P, EIF1AXP2, RP11-8L18.2, DDX55P1, RBM17P2, HIGD1AP16, RPS27P16, PIK3C2B, AC069282.6, MTRF1LP2, DAQB-143M3.10,
RP11-811O14.1, RP11-147L13.7, RPL5P13, DNAH11, RD3L, RPL26P9, DYNC2H1, TECTB, PNMA5, YBX1P7, KIF13A, LRRC38, AC004069.1, NUCKS1, TCF20, KB-1517D11.2, RP11-1070A24.1, EDDM3CP, OR6W1P, KLK3, AC073387.2, TIMM9P2, RP11-393I2.2, TCHHL1, MTND1P3,
RP11-5A11.1, RP11-268I9.1, CNBD1, MTND2P2, HSPD1P8, PDK3, AC011530.4, CYP4A22, AC110754.3, IGHV3-42, RP1-128O3.6, SFR1P1, YBX1P8, RP11-44N17.1, KIF25, AADACL3, BOLA3P1, RP5-1042K10.12, TPM3P2, CCK, TEX13B, MRPS33P4, JARID2, DGAT2L6, OR11A1,
FAUP2, AL596220.1, OR10V1, GOLGA2P1, AC114812.9, BNIP3P42, RPS12P5, CEACAMP8, TMCO5A, ZNRF2P3, WWC2, MTCO3P2, AC105402.2, RP3-389A20.5, MTCO1P19, ZFYVE9P2, ARHGEF10, RBMX2P3, RP11-568G11.5, PDCD5P2, RP11-382A18.3, RP4-612C19.1, FOSL1P1, UBE2CP1, RP11-692M12.5,
RP11-274J2.1, MRPL48P1, EIF3KP2, CHIAP2, KB-1269D1.8, UBBP5, RP11-299L17.1, PRSS48, SPDYE8, RP11-657G5.2, GAPDHP36, AC074367.1, ZNF444P1, SHOC1, HLA-Z, RP11-629O1.3, EBAG9P1, SALL4P7, SPDYE11, ZCCHC2, RP11-831F12.3, RP11-430H12.2, RXFP2, INSL5, MTND5P16

Transcription factor: POU3F4 (POU class 3 homeobox 4)
